microRNA set: Complement and Coagulation Cascades
Species: Homo sapiens
Database: miEAA, miRPathDB WikiPathways mature

microRNAs (13):
hsa-miR-204-5p hsa-miR-6812-3p hsa-miR-3200-5p hsa-miR-335-5p hsa-miR-518c-5p hsa-miR-3659 hsa-miR-4489 hsa-miR-224-5p hsa-miR-326 hsa-miR-6824-3p hsa-miR-6764-3p hsa-miR-3191-5p hsa-miR-330-5p
